# 4-aminobutyrate transaminase complex

Organism: Mus musculus
Source: Gene Ontology annotations
Aspect: cellular component
Evidence codes: IEA electronic annotation; ISO sequence orthology; ISS sequence or structural similarity

A homodimeric protein complex that possesses 4-aminobutyrate transaminase activity.

Genes annotated directly (1):
- Abat (4-aminobutyrate aminotransferase): part of, ISS; IEA; ISO

Identifier: GO:0032144
Synonyms: ABAT complex; GABA transaminase complex; GABA-T complex
Parent terms: is a intracellular protein-containing complex; is a transferase complex
